Organism: Mus musculus
Source: miEAA, GO Annotations indirect mature

microRNAs (2):
mmu-miR-201-5p mmu-miR-29a-3p

microRNA set: lipoteichoic acid immune receptor activity (GO:0070892)
